Organism: Homo sapiens
Source: Harmonizome dataset KEGG Pathways
Set type: pathway
Association: protein-pathway associations from curated pathways
Measurement: association by literature curation

Genes (49):
ADCY4, ADCY6, ADCY8, CACNA1A, CACNA1B, GNAS, GNAT3, GNB1, GNB3, GNG13, GNG3, GRM4, ITPR3, KCNB1, PDE1A, PLCB2, PRKACA, PRKACB, PRKACG, PRKX, PRKY, SCNN1A, SCNN1B, SCNN1G, TAS1R1,
TAS1R2, TAS1R3, TAS2R1, TAS2R10, TAS2R13, TAS2R14, TAS2R16, TAS2R3, TAS2R38, TAS2R39, TAS2R4, TAS2R40, TAS2R41, TAS2R42, TAS2R43, TAS2R45, TAS2R46, TAS2R5, TAS2R50, TAS2R60, TAS2R7, TAS2R8, TAS2R9, TRPM5

Gene list: taste transduction
Link: http://www.genome.jp/kegg/pathway/hsa/hsa04742.html
